# response to acidic pH

Organism: Saccharomyces cerevisiae S288C
Source: Gene Ontology annotations
Aspect: biological process
Evidence codes: IMP mutant phenotype

Any process that results in a change in state or activity of a cell or an organism (in terms of movement, secretion, enzyme production, gene expression, etc.) as a result of a pH stimulus with pH < 7. pH is a measure of the acidity or basicity of an aqueous solution.

Genes annotated directly (5):
- BCK1 (mitogen-activated protein kinase kinase kinase BCK1): involved in, IMP PMID:16087742
- SPI1 (Spi1p): involved in, IMP PMID:16980434
- SLT2 (mitogen-activated serine/threonine-protein kinase SLT2): involved in, IMP PMID:16087742
- MID2 (Mid2p): involved in, IMP PMID:16087742
- RGD1 (GTPase-activating protein RGD1): involved in, IMP PMID:16087742

Further genes annotated to more specific terms (8):
HAA1, MSN2, MSN4, PEA2, SPA2, SSK1, WAR1, YCR102C

Identifier: GO:0010447
Parent terms: is a response to pH
Child terms with annotated genes: cellular response to acidic pH (8)
